Gene signatures from one study
Organism: Homo sapiens
Source: MSigDB 2026.2.Hs, chemical and genetic perturbations

41 genes: ABL1, BAD, BAK1, BAX, BBC3, BCL2, BCL2L1, BCL2L11, BID, BNIP3, CASP2, CASP3, CFL2, CLIC4, CPT2, DNM1L, FDXR, GCK, GSK3B, GZMA, GZMB, H1-2, MAPK8, MCL1, MOAP1, MTCH2, NR4A1, PLS3, PMAIP1, PPID, PRKCD, PRODH, SERPINB5, SH3GLB1, SHC1, SIVA1, SOD2, STK11, TP53, VDAC1, VDAC2
These are: Proteins that permeabilize mitochondria. Source: Table 1.
Set name: GALLUZZI_PERMEABILIZE_MITOCHONDRIA

16 genes: MAPK14, MUC1, KNG1, PRKG1, HK2, BCL2, TXN, SLC25A4, GPX4, TSPO, WDTC1, SOD2, HK1, MCL1, VDAC1, VDAC2
These are: Proteins acting on mitochondria to prevent membrane permeabilization. Source: Table 2.
Set name: GALLUZZI_PREVENT_MITOCHONDIAL_PERMEABILIZATION

Publication: Galluzzi L et al., PMID 16892093
Abstract: Mitochondria are vital for cellular bioenergetics and play a central role in determining the point-of-no-return of the apoptotic process. As a consequence, mitochondria exert a dual function in carcinogenesis. Cancer-associated changes in cellular metabolism (the Warburg effect) influence mitochondrial function, and the invalidation of apoptosis is linked to an inhibition of mitochondrial outer membrane permeabilization (MOMP). On theoretical grounds, it is tempting to develop specific therapeutic interventions that target the mitochondrial Achilles' heel, rendering cancer cells metabolically unviable or subverting endogenous MOMP inhibitors. A variety of experimental therapeutic agents can directly target mitochondria, causing apoptosis induction. This applies to a heterogeneous collection of chemically unrelated compounds including positively charged alpha-helical peptides, agents designed to mimic the Bcl-2 homology domain 3 of Bcl-2-like proteins, ampholytic cations, metals and steroid-like compounds. Such MOMP inducers or facilitators can induce apoptosis by themselves (monotherapy) or facilitate apoptosis induction in combination therapies, bypassing chemoresistance against DNA-damaging agents. In addition, it is possible to design molecules that neutralize inhibitor of apoptosis proteins (IAPs) or heat shock protein 70 (HSP70). Such IAP or HSP70 inhibitors can mimic the action of mitochondrion-derived mediators (Smac/DIABLO, that is, second mitochondria-derived activator of caspases/direct inhibitor of apoptosis-binding protein with a low isoelectric point, in the case of IAPs; AIF, that is apoptosis-inducing factor, in the case of HSP70) and exert potent chemosensitizing effects.
